# Metachromatic leukodystrophy, adult form

Organism: Homo sapiens
Source: Orphanet rare diseases and associated genes

A subtype of Metachromatic leukodystrophy characterized by progressive psychomotor regression with an insidious onset after the age of 16 years, most often beginning with intellectual and behavioral changes, such as memory deficits or emotional instability. The clinical picture is dominated by gradual cognitive, later also motor, decline, taking a protracted course with periods of waxing and waning. Decerebration and death occur within decades after disease onset.

Associated genes (2):
- ARSA (arylsulfatase A): disease-causing germline mutation(s) (loss of function), PMID:20301309
- PSAP (prosaposin): disease-causing germline mutation(s), PMID:24478108

Identifier: ORPHA:309271
Parent terms: is a Metachromatic leukodystrophy
